aspirin-induced respiratory disease
Danio rerio, Alliance of Genome Resources disease annotations

An intrinsic asthma that is characterized by severe and prolonged airway obstruction after the ingestion of aspirin or other non-steroidal anti-inflammatory drugs.

Identifier: DOID:0080822
Synonyms: AERD; aspirin exacerbated respiratory disease; aspirin-induced asthma; Aspirin Induced Asthmas; Aspirin Induced Asthma Syndrome; Aspirin-Induced Asthma Syndromes
Parent terms: is a drug allergy; is a intrinsic asthma
Child terms with annotated genes: asthma, nasal polyps, and aspirin intolerance (5)
Evidence codes: IEA electronic annotation

Associated genes (42):
- alox5a (arachidonate 5-lipoxygenase a): implicated via orthology, IEA based on ALOX5 (Hsa)
- alox5b.1 (arachidonate 5-lipoxygenase b, tandem duplicate 1): implicated via orthology, IEA based on ALOX5 (Hsa)
- alox5b.2 (arachidonate 5-lipoxygenase b, tandem duplicate 2): implicated via orthology, IEA based on ALOX5 (Hsa)
- alox5b.3 (arachidonate 5-lipoxygenase b, tandem duplicate 3): implicated via orthology, IEA based on ALOX5 (Hsa)
- cacng6a (calcium voltage-gated channel auxiliary subunit gamma 6a): implicated via orthology, IEA based on CACNG6 (Hsa)
- cacng6b (calcium voltage-gated channel auxiliary subunit gamma 6b): implicated via orthology, IEA based on CACNG6 (Hsa)
- ccr11.1 (chemokine (C-C motif) receptor 11.1): marker via orthology, IEA based on CCR3 (Hsa)
- cysltr1 (cysteinyl leukotriene receptor 1): marker via orthology, IEA based on CYSLTR1 (Hsa)
- cysltr2a (cysteinyl leukotriene receptor 2a): implicated via orthology, IEA based on CYSLTR2 (Hsa)
- cysltr2b (cysteinyl leukotriene receptor 2b): implicated via orthology, IEA based on CYSLTR2 (Hsa)
- fancc (FA complementation group C): implicated via orthology, IEA based on FANCC (Hsa)
- hsp70.1 (heat shock cognate 70-kd protein, tandem duplicate 1): implicated via orthology, IEA based on HSPA1B (Hsa)
- hsp70.3 (heat shock cognate 70-kd protein, tandem duplicate 3): implicated via orthology, IEA based on HSPA1B (Hsa)
- hsp70l (heat shock cognate 70-kd protein, like): implicated via orthology, IEA based on HSPA1B (Hsa)
- hspa1b (heat shock protein family A (Hsp70) member 1B): implicated via orthology, IEA based on HSPA1B (Hsa)
- il4 (interleukin 4): implicated via orthology, IEA based on IL4 (Hsa)
- ltc4s (leukotriene C4 synthase): implicated via orthology, IEA based on LTC4S (Hsa)
- mhc2d8.45b1 (major histocompatibility complex class II d8.45b1): implicated via orthology, IEA based on HLA-DQB1 (Hsa), HLA-DRB1 (Hsa), HLA-DRB3 (Hsa), HLA-DRB4 (Hs
- mhc2daa (major histocompatibility complex class II DAA gene): implicated via orthology, IEA based on HLA-DQA1 (Hsa)
- mhc2dab (major histocompatibility complex class II DAB gene): implicated via orthology, IEA based on HLA-DQB1 (Hsa), HLA-DRB1 (Hsa), HLA-DRB3 (Hsa), HLA-DRB4 (Hs
- mhc2dbb (major histocompatibility complex class II DBB gene): implicated via orthology, IEA based on HLA-DQB1 (Hsa), HLA-DRB1 (Hsa), HLA-DRB3 (Hsa), HLA-DRB4 (Hs
- mhc2dcb (major histocompatibility complex class II DCB gene): implicated via orthology, IEA based on HLA-DQB1 (Hsa), HLA-DRB1 (Hsa), HLA-DRB3 (Hsa), HLA-DRB4 (Hs
- mhc2dga (major histocompatibility complex class II DGA gene): implicated via orthology, IEA based on HLA-DQA1 (Hsa)
- mhc2dgb (major histocompatibility complex class II DGB gene): implicated via orthology, IEA based on HLA-DQB1 (Hsa), HLA-DRB1 (Hsa), HLA-DRB3 (Hsa)
- ptger2a (prostaglandin E receptor 2a (subtype EP2)): implicated via orthology, IEA based on PTGER2 (Hsa)
- ptger2b (prostaglandin E receptor 2b (subtype EP2)): implicated via orthology, IEA based on PTGER2 (Hsa)
- ptger3 (prostaglandin E receptor 3 (subtype EP3)): implicated via orthology, IEA based on PTGER3 (Hsa)
- ptger4a (prostaglandin E receptor 4 (subtype EP4) a): marker via orthology, IEA based on PTGER4 (Hsa)
- ptger4b (prostaglandin E receptor 4 (subtype EP4) b): marker via orthology, IEA based on PTGER4 (Hsa)
- ptger4c (prostaglandin E receptor 4 (subtype EP4) c): marker via orthology, IEA based on PTGER4 (Hsa)
- ptgfr (prostaglandin F receptor (FP)): implicated via orthology, IEA based on PTGFR (Hsa)
- ptgir (prostaglandin I2 receptor): implicated via orthology, IEA based on PTGIR (Hsa)
- ptgs2a (prostaglandin-endoperoxide synthase 2a): marker via orthology, IEA based on PTGS2 (Hsa)
- ptgs2b (prostaglandin-endoperoxide synthase 2b): marker via orthology, IEA based on PTGS2 (Hsa)
- si:busm1-194e12.8 (si:busm1-194e12.8): implicated via orthology, IEA based on HLA-DQA1 (Hsa)
- si:cabz01093077.1 (si:cabz01093077.1): marker via orthology, IEA based on CCR3 (Hsa)
- tap2a (transporter associated with antigen processing, subunit type a): implicated via orthology, IEA based on TAP2 (Hsa)
- tap2c (transporter associated with antigen processing, subunit type c): implicated via orthology, IEA based on TAP2 (Hsa)
- tap2t (transporter associated with antigen processing, subunit type t, teleost specific): implicated via orthology, IEA based on TAP2 (Hsa)
- tbx21 (T-box transcription factor 21): implicated via orthology, IEA based on TBX21 (Hsa)
- tbxa2r (thromboxane A2 receptor): implicated via orthology, IEA based on TBXA2R (Hsa)
- zgc:123107 (zgc:123107): implicated via orthology, IEA based on HLA-DQA1 (Hsa)

Further genes annotated to more specific terms (2):
- nos2b (nitric oxide synthase 2b, inducible)
- nos2a (nitric oxide synthase 2a, inducible)
